# cellular response to insulin stimulus (GO:0032869)

Organism: Caenorhabditis elegans
Source: WormEnrichr library GO Biological Process 2018
Set type: genes annotated to a Gene Ontology biological process

Genes (15):
aap-1, akt-1, akt-2, daf-16, daf-2, dao-5, egl-4, hlh-13, ins-6, ist-1, pyk-1, pyk-2, rab-10, rab-8, unc-64
